Organism: Mus musculus
Source: Gene Ontology annotations
Aspect: biological process
Evidence codes: IBA biological aspect of ancestor; IDA direct assay; IEA electronic annotation; IGI genetic interaction; IMP mutant phenotype; ISO sequence orthology

Genes annotated directly (30):
- Akt1 (Akt serine/threonine kinase 1): involved in, IGI with Cntnap2 PMID:31874168; IGI with Mtor PMID:31874168
- Cacna1a (calcium channel, voltage-dependent, P/Q type, alpha 1A subunit): acts upstream of or within, IMP PMID:16890369
- Cacna1e (calcium channel, voltage-dependent, R type, alpha 1E subunit): acts upstream of or within, IMP PMID:10801976
- Capn2 (calpain 2): involved in, ISO; IEA
- Cntnap2 (contactin associated protein-like 2): involved in, IGI with Mtor PMID:31874168; IGI with Akt1 PMID:31874168
- Crhr1 (corticotropin releasing hormone receptor 1): involved in, ISO
- Git2 (GIT ArfGAP 2): acts upstream of or within, IMP PMID:23870131
- Grik1 (glutamate receptor, ionotropic, kainate 1): acts upstream of or within, IMP PMID:15673679
- Grin2b (glutamate receptor, ionotropic, NMDA2B (epsilon 2)): acts upstream of or within, IMP PMID:11711849
- Htr7 (5-hydroxytryptamine (serotonin) receptor 7): involved in, ISO
- Kcnip3 (Kv channel interacting protein 3, calsenilin): acts upstream of or within, IMP PMID:14534243
- Lpar5 (lysophosphatidic acid receptor 5): acts upstream of or within, IMP PMID:22461625 | involved in, IBA
- Mtor (mechanistic target of rapamycin kinase): involved in, IGI with Cntnap2 PMID:31874168; IGI with Akt1 PMID:31874168
- Osm (oncostatin M): acts upstream of or within, IMP PMID:14985435
- P2rx2 (purinergic receptor P2X, ligand-gated ion channel, 2): acts upstream of or within, IGI with P2rx3 PMID:15961431; IMP PMID:15961431
- P2rx3 (purinergic receptor P2X, ligand-gated ion channel, 3): acts upstream of or within, IMP PMID:11069181; IMP PMID:11069182; IGI with P2rx2 PMID:15961431
- P2rx4 (purinergic receptor P2X, ligand-gated ion channel 4): involved in, ISO
- Pirt (phosphoinositide-interacting regulator of transient receptor potential channels): acts upstream of or within, IMP (has input capsaicin) PMID:18455988
- Runx1 (runt related transcription factor 1): acts upstream of or within, IMP PMID:16446141
- Scn10a (sodium channel, voltage-gated, type X, alpha): involved in, IMP PMID:24440715; IEA
- Scn11a (sodium channel, voltage-gated, type XI, alpha): involved in, IMP PMID:15964986; IMP PMID:19931571; IMP PMID:24440715; IEA
- Scn3a (sodium channel, voltage-gated, type III, alpha): involved in, IMP PMID:24440715
- Scn9a (sodium channel, voltage-gated, type IX, alpha): acts upstream of or within, IMP PMID:15314237 | involved in, IMP PMID:24440715
- Slc45a4 (solute carrier family 45, member 4): involved in, IMP PMID:40836097
- Tacr1 (tachykinin receptor 1): involved in, ISO; IEA
- Thbs1 (thrombospondin 1): involved in, IMP PMID:22745497
- Thbs4 (thrombospondin 4): involved in, IMP PMID:22745497; ISO; IEA
- Trpv1 (transient receptor potential cation channel, subfamily V, member 1): acts upstream of or within, IMP PMID:17767493; IMP PMID:18272658; IDA PMID:18455988
- Tspo (translocator protein): involved in, ISO; IEA
- Vwa1 (von Willebrand factor A domain containing 1): acts upstream of or within, IMP PMID:19279005

Further genes annotated to more specific terms (2):
Adam11, Ntrk1

GO term: behavioral response to pain
Any process that results in a change in the behavior of an organism as a result of a pain stimulus. Pain stimuli cause activation of nociceptors, peripheral receptors for pain, include receptors which are sensitive to painful mechanical stimuli, extreme heat or cold, and chemical stimuli.
Identifier: GO:0048266
Synonyms: behavioural response to pain
Parent terms: is a behavior; is a response to pain
Child terms with annotated genes: behavioral response to chemical pain (5)
